autosomal recessive intellectual developmental disorder 5
Danio rerio, Alliance of Genome Resources disease annotations

An autosomal recessive intellectual developmental disorder that has material basis in homozygous mutation in the NSUN2 gene on chromosome 5p15.

Identifier: DOID:0081181
Synonyms: INTELLECTUAL DISABILITY, AUTOSOMAL RECESSIVE 5; Mental Retardation, Autosomal Recessive 5; MRT5; NSUN2-RELATED CONDITION
Parent terms: is a autosomal recessive intellectual developmental disorder
Evidence codes: IEA electronic annotation

Associated genes (1):
- nsun2 (NOP2/Sun RNA methyltransferase 2): implicated via orthology, IEA based on NSUN2 (Hsa)
